Organism: Homo sapiens
Source: Gene Ontology annotations
Aspect: molecular function
Evidence codes: EXP inferred from experiment; IBA biological aspect of ancestor; IEA electronic annotation; IMP mutant phenotype; IPI physical interaction

Genes annotated directly (4):
- PPP1R15B (protein phosphatase 1 regulatory subunit 15B): enables, IPI with EIF2A PMID:34847777; EXP (has input EIF2A) PMID:38159565; IMP (has input EIF2A) PMID:38159565; IPI with EIF2A PMID:38159565
- PPP1R15A (protein phosphatase 1 regulatory subunit 15A): enables, IPI with EIF2A PMID:34847777
- NCK1 (NCK adaptor protein 1): enables, IPI with EIF2S2 PMID:11959995; IPI with UniProtKB:Q99L45 PMID:11959995; IEA
- EIF5: enables, IBA

GO term: eukaryotic initiation factor eIF2 binding
Binding to eukaryotic initiation factor eIF2, a protein complex involved in the initiation of ribosome-mediated translation.
Identifier: GO:0071074
Parent terms: is a translation initiation factor binding
